Organism: Homo sapiens
Source: DSigDB
Evidence: Therapeutic Target Database

Inhibitor (5):
GRIN2B ADRA1D ADRA1A GRIN1 ADRA1B

Compound: CHEMBL51594
